Organism: Homo sapiens
Source: ChEA3, ARCHS4 co-expression library
Content: the 300 genes whose expression follows the factor's most closely across public RNA-seq samples

Co-expressed genes (300):
NFIX, ATN1, NCOR2, TNS2, KIF1C, SYNPO, MYO1C, ZBTB47, MAP4, SORBS3, PRKACA, LTBP3, CIC, EHD2, PRR12, NHERF2, CNOT12, ZBTB4, PTPN23, PIP5K1C, TNRC18, TOM1L2, SKI, HSPB6, DVL1,
NFE2L1, LAMB2, ZNF358, SLC2A4RG, SCAF1, BCL9L, SPEG, DAB2IP, PKD1, CDC42BPB, CEP170B, GPC1, CDC42EP1, AKT1S1, MTSS2, EPN1, ZNF865, CAVIN1, TNS1, ACTN4, SMTN, CENPB, MT-ND6, KANK2, INF2,
MYO18A, PNPLA2, PHLDB1, ARHGEF17, CAMTA2, ZC3H7B, RAB11FIP5, ZCCHC24, MT-ND3, CD151, MLLT1, MAST2, GNA11, MAP7D1, ANKRD52, CAPNS1, BCAR1, INTS1, CASKIN2, PLXNB2, SREBF1, MTCL2, BTBD2, TIMP2, ADGRA2,
CLUH, MEF2D, ZDHHC8, SLC25A23, MPRIP, GRINA, PRRC2A, ZMIZ2, RAI1, SH3PXD2A, FXYD1, H6PD, NDST1, CTIF, AHDC1, TRIM8, LRP1, TLE5, ARHGAP35, LZTS2, LTBP4, ERF, TAOK2, TBC1D9B, SYDE1,
PPDPF, WIZ, PLBD2, SETD7, MINK1, TPM2, PPP1R12C, FGFRL1, ATP2A2, ZBTB7A, COL6A1, PDGFRB, LRP3, NACC1, SELENON, COL6A2, KMT2D, EEF1A2, PTMS, CSRP1, HDLBP, PLEKHM2, PACSIN3, MAFK, DVL3,
RRBP1, SLC12A4, INPPL1, TMEM184B, MAPK8IP3, NACC2, PKD1P1, KLC2, GLIS2, HNRNPUL1, RERE, EPHX1, SCRIB, NUCB1, TSC2, AEBP1, SH3GLB2, FOXP4, HIPK2, JPH2, CUEDC1, MAP3K6, PLEC, CLSTN1, MXRA8,
BCL2L2, SH3GL1, ERGIC1, SSC5D, SEC16A, NIBAN2, ABL1, SHISA4, FBRSL1, CD81, ACAP3, COL16A1, AP3D1, LRP5, FAM120A, BGN, PACS2, TESK1, EVC, RNF187, TSPAN9, OGDH, ADGRL1, PTPA, RAB11B,
REXO1, PLCD3, C1QTNF1, MAVS, DNAJB2, ATP6V0C, OPLAH, PIK3R2, TCEA3, BOK, LYNX1, CREB3L1, GIT1, SYNPO2, ANGPTL2, DAG1, IQSEC2, SNTA1, CYB5R3, MT-ND2, VWA1, MAPRE3, CRTAP, MLXIP, PCNX3,
WDTC1, THRA, CTDNEP1, PERM1, DMPK, MRC2, RHOB, OBSCN, PARVA, RAD23A, CD248, RXRA, MXD4, SRCAP, MEGF8, CORO6, PIEZO1, PINK1, EVI5L, SCN4A, AP2A1, EIF4G1, TLE2, SYPL2, MYL9,
RUSC2, AGPAT3, MYH9, EFEMP2, ARHGDIA, TEF, COX6A2, ARHGAP23, NHSL3, TNK2, EPAS1, CIZ1, LENG8, MT-ND5, SNX33, CLPTM1, PRKCSH, CHPF, TMEM259, LTBP2, TPCN1, NDRG2, ADAM15, MICAL3, SRRM2,
IGFBP4, C1R, ZFAND3, RPS6KA2, NRBP2, LAMA5, ACTN1, SAMD4B, KCNJ12, KIF13A, SLC4A2, KIFC2, CNTNAP1, ZNF703, MFN2, TMEM63B, B4GALT2, TNPO2, ABCA2, RAB11FIP3, ACADVL, NUMBL, SUPT6H, HEG1, RIPOR1,
KLHL38, HCFC1, SYT7, ANKRD11, GIPC1, SDC3, TFE3, ARHGEF25, NBL1, GAS6, MXRA7, DLGAP4, VEGFB, SNED1, IRF2BPL, FBRS, ADD1, PNPLA7, DYRK1B, VASN, DCAF6, MT-ND4, LARP1, SIX5, CPLX1

Transcription factor: NFIC (nuclear factor I C)
